microRNA set: GO0070411 i smad binding
Species: Rattus norvegicus
Database: miEAA, miRWalk GO mature

microRNAs (2):
- rno-miR-29a-3p
- rno-miR-146a-5p
